Compound: SB 216641
Species: Homo sapiens
Database: DGIdb

Targets (6):
- HTR2C (5-hydroxytryptamine receptor 2C): agonist; GuideToPharmacology
- HTR2A (5-hydroxytryptamine receptor 2A): agonist; GuideToPharmacology
- HTR1B (5-hydroxytryptamine receptor 1B): agonist; GuideToPharmacology
- HTR1A (5-hydroxytryptamine receptor 1A): agonist; GuideToPharmacology
- HTR2B (5-hydroxytryptamine receptor 2B): agonist; GuideToPharmacology
- HTR1D (5-hydroxytryptamine receptor 1D): agonist; GuideToPharmacology
